GO term: positive regulation of receptor clustering
Species: Mus musculus
Database: Gene Ontology annotations
Description: Any process that activates or increases the frequency, rate or extent of receptor clustering.
Identifier: GO:1903911
Synonyms: up regulation of receptor clustering; up-regulation of receptor clustering; upregulation of receptor clustering
Parent terms: is a regulation of receptor clustering; is a positive regulation of protein localization to membrane
Regulates: positively regulates receptor clustering
Child terms with annotated genes: positive regulation of skeletal muscle acetylcholine-gated channel clustering (9); positive regulation of AMPA glutamate receptor clustering (9)
Aspect: biological process
Evidence codes: IEA electronic annotation; IMP mutant phenotype; ISO sequence orthology; ISS sequence or structural similarity

Genes annotated directly (2):
- Cd81 (CD81 antigen): involved in, IMP PMID:23499492; ISS; IEA; ISO
- Tnfaip6 (tumor necrosis factor alpha induced protein 6): involved in, ISS; IEA; ISO

Further genes annotated to more specific terms (18):
Agrn, Musk, Mesd, Lamb1, Zdhhc2, Snx27, Grip2, Dag1, Dlg4, Lamc1, Git1, Ptn, Lama1, Ssh1, Lrp4, Nsf, Pick1, Ppfia1
